Relations of Homo sapiens PSMD6-AS2 in curated interaction databases, through Pathway Commons

PSMD6-AS2 interacts with DDX39A (BioGRID) [PMID 32393512].